Organism: Homo sapiens
Source: DSigDB
Evidence: ChEMBL activity

Targets (2):
- NPC1 (NPC intracellular cholesterol transporter 1): Potency 3548.1 nM
- RAB9A (RAB9A, member RAS oncogene family): Potency 1412.5 nM

Compound: N-(2-phenylethyl)-2-quinoxalinecarboxamide
